Organism: Homo sapiens
Source: Probes & Drugs

Targets (33):
- MAPK14 (mitogen-activated protein kinase 14): biochemical pActivity 6.18
- ADRA2B (adrenoceptor alpha 2B): cellular pActivity 5.92
- SLC6A3 (solute carrier family 6 member 3): cellular pActivity 5.37
- ADRA2C (adrenoceptor alpha 2C): cellular pActivity 5.58
- ERBB2 (erb-b2 receptor tyrosine kinase 2): cellular pActivity 5.61
- TBXAS1 (thromboxane A synthase 1): cellular pActivity 7.19
- KMT2A (lysine methyltransferase 2A): biochemical pActivity 4.62
- MAPK1 (mitogen-activated protein kinase 1): biochemical pActivity 5.84
- CDK2 (cyclin dependent kinase 2): biochemical pActivity 5.0
- RORC (RAR related orphan receptor C): biochemical pActivity 4.65
- LCK (LCK proto-oncogene, Src family tyrosine kinase): cellular pActivity 5.9
- PTGS2 (prostaglandin-endoperoxide synthase 2): cellular pActivity 5.74
- GROS: biochemical pActivity 5.68
- FFP: biochemical pActivity 4.2
- THRB (thyroid hormone receptor beta): biochemical pActivity 4.25
- HSPE1 (heat shock protein family E (Hsp10) member 1): biochemical pActivity 5.57
- SLC22A1 (solute carrier family 22 member 1): cellular pActivity 5.52
- SKA: biochemical pActivity 7.09
- KINA: biochemical pActivity 5.42
- EGFR (epidermal growth factor receptor): cellular pActivity 6.25
- MEN1 (menin 1): biochemical pActivity 4.62
- FADD32: biochemical pActivity 5.11
- CYP2C9 (cytochrome P450 family 2 subfamily C member 9): cellular pActivity 5.7
- HSPD1 (heat shock protein family D (Hsp60) member 1): biochemical pActivity 5.57
- BLM (BLM RecQ like helicase): biochemical pActivity 4.6
- CYP3A4 (cytochrome P450 family 3 subfamily A member 4): cellular pActivity 5.3
- SPO0F: biochemical pActivity 5.42
- FYN (FYN proto-oncogene, Src family tyrosine kinase): cellular pActivity 6.03
- ACHE (acetylcholinesterase (Yt blood group)): cellular pActivity 5.53
- ADORA3 (adenosine A3 receptor): cellular pActivity 7.14
- SIRT5 (sirtuin 5): biochemical pActivity 5.57
- L3MBTL1 (L3MBTL histone methyl-lysine binding protein 1): biochemical pActivity 4.4
- GROL: biochemical pActivity 5.68

Compound: CLOSANTEL
